Phenotype: Malar flattening
Species: Homo sapiens
Database: Human Phenotype Ontology gene annotations
Description: Underdevelopment of the malar prominence of the jugal bone (zygomatic bone in mammals), appreciated in profile, frontal view, and/or by palpation.
Identifier: HP:0000272
Synonyms: Decreased size of malar bone; Depressed malar region; Flat cheekbone; Malar hypoplasia; Underdevelopment of malar bone; Zygomatic flattening
Parent terms: is a Abnormal zygomatic bone morphology

Genes with this phenotype in their diseases (217):
- INPPL1: Schneckenbecken dysplasia (ORPHA:3144, very frequent)
- BLM: Bloom syndrome (OMIM:210900); Bloom syndrome (ORPHA:125, frequent)
- SIX3: holoprosencephaly 2 (OMIM:157170)
- COG4: Microcephalic osteodysplastic dysplasia, Saul-Wilson type (ORPHA:85172, very frequent)
- ATP6V1A: Autosomal recessive cutis laxa type 2, classic type (ORPHA:357074, very frequent)
- MGP: Keutel syndrome (OMIM:245150)
- TWIST1: Saethre-Chotzen syndrome (OMIM:101400); Robinow-Sorauf syndrome (OMIM:180750)
- COL9A1: Autosomal recessive Stickler syndrome (ORPHA:250984, frequent)
- TBL1XR1: Pierpont syndrome (OMIM:602342, 6/6); Pierpont syndrome (ORPHA:487825, occasional)
- LARP7: Alazami syndrome (ORPHA:319671, frequent); microcephalic primordial dwarfism, Alazami type (OMIM:615071, 8/9)
- PIGV: hyperphosphatasia with impaired intellectual development syndrome 1 (OMIM:239300)
- OBSL1: 3M syndrome 2 (OMIM:612921, 1/1)
- RFX7: intellectual developmental disorder, autosomal dominant 71, with behavioral abnormalities (OMIM:620330, 1/14)
- POLR1D: Treacher-Collins syndrome (ORPHA:861, very frequent); Treacher Collins syndrome 2 (OMIM:613717, 3/4)
- IPO8: Loeys-Dietz syndrome (ORPHA:60030, frequent)
- HS6ST2: Paganini-Miozzo syndrome (OMIM:301025, 2/2)
- GLI2: holoprosencephaly 9 (OMIM:610829, 11/14)
- PEX1: peroxisome biogenesis disorder 1A (Zellweger) (OMIM:214100)
- YY1: Gabriele-de Vries syndrome (ORPHA:506358, very frequent); Gabriele de Vries syndrome (OMIM:617557, 8/10)
- ATP6V0A2: autosomal recessive cutis laxa type 2A (OMIM:219200); Autosomal recessive cutis laxa type 2, classic type (ORPHA:357074, very frequent)
- SERPINH1: osteogenesis imperfecta type 10 (OMIM:613848)
- ZNHIT3: PEHO syndrome (ORPHA:2836, very frequent)
- POMGNT1: muscular dystrophy-dystroglycanopathy (congenital with brain and eye anomalies), type A3 (OMIM:253280)
- DNMT3B (DNA methyltransferase 3 beta): immunodeficiency-centromeric instability-facial anomalies syndrome 1 (OMIM:242860)
- HBA1: Alpha-thalassemia-intellectual disability syndrome linked to chromosome 16 (ORPHA:98791, frequent)
- GJA8: chromosome 1q21.1 deletion syndrome (OMIM:612474, 1/21)
- TAT: Tyrosinemia type 2 (ORPHA:28378, occasional)
- RDH11: retinitis pigmentosa-juvenile cataract-short stature-intellectual disability syndrome (OMIM:616108, 3/3); Retinitis pigmentosa-juvenile cataract-short stature-intellectual disability syndrome (ORPHA:436245, frequent)
- SMAD2: Loeys-Dietz syndrome (ORPHA:60030, frequent)
- ESCO2: Roberts syndrome (ORPHA:3103, very frequent); Roberts-SC phocomelia syndrome (OMIM:268300)
- FAM50A: Armfield syndrome (OMIM:300261, occasional)
- LRP4: Cenani-Lenz syndrome (ORPHA:3258, occasional); Cenani-Lenz syndactyly syndrome (OMIM:212780, 7/12)
- KCNH1: Temple-Baraitser syndrome (ORPHA:420561, occasional)
- MAN1B1: MAN1B1-CDG (ORPHA:397941, occasional); Rafiq syndrome (OMIM:614202, 2/9)
- BCR: Distal 22q11.2 microdeletion syndrome (ORPHA:261330, occasional)
- POLR1B: Treacher Collins syndrome 4 (OMIM:618939, 6/6); Treacher-Collins syndrome (ORPHA:861, very frequent)
- POLE: facial dysmorphism-immunodeficiency-livedo-short stature syndrome (OMIM:615139, 11/14)
- HERC1: macrocephaly, dysmorphic facies, and psychomotor retardation (OMIM:617011); Megalencephaly-severe kyphoscoliosis-overgrowth syndrome (ORPHA:457359, occasional)
- GSC: short stature-auditory canal atresia-mandibular hypoplasia-skeletal anomalies syndrome (OMIM:602471, 2/4)
- SF3B4: Nager acrofacial dysostosis (OMIM:154400); Acrofacial dysostosis, Rodríguez type (ORPHA:1788, very frequent)
- RUNX2: cleidocranial dysplasia 1 (OMIM:119600, 1/3)
- PYCR2: leukodystrophy, hypomyelinating, 10 (OMIM:616420)
- PIGA: multiple congenital anomalies-hypotonia-seizures syndrome 2 (OMIM:300868, 1/3)
- SHH: holoprosencephaly 3 (OMIM:142945)
- DDR2: spondyloepimetaphyseal dysplasia-short limb-abnormal calcification syndrome (OMIM:271665)
- TBX22: Abruzzo-Erickson syndrome (ORPHA:921, very frequent)
- STAG2: Xq25 microduplication syndrome (ORPHA:521258, frequent)
- KCNE5 (potassium voltage-gated channel subfamily E regulatory subunit 5): Alport syndrome-intellectual disability-midface hypoplasia-elliptocytosis syndrome (ORPHA:86818, very frequent)
- AMMECR1: Alport syndrome-intellectual disability-midface hypoplasia-elliptocytosis syndrome (ORPHA:86818, very frequent)
- MED12: FG syndrome type 1 (ORPHA:93932, frequent)
- MAF (MAF bZIP transcription factor): Ayme-Gripp syndrome (OMIM:601088)
- SHANK3: Phelan-McDermid syndrome (OMIM:606232, frequent)
- ATRX: intellectual disability-hypotonic facies syndrome, X-linked, 1 (OMIM:309580); alpha-thalassemia/impaired intellectual development syndrome, X-linked (OMIM:301040)
- NGF (nerve growth factor): Hereditary sensory and autonomic neuropathy type 5 (ORPHA:64752, frequent)
- TGDS: Pierre-Robin sequence-Manzke dysostosis-clinodactyly of the index finger syndrome (ORPHA:1388, very frequent)
- TMEM165: TMEM165-congenital disorder of glycosylation (OMIM:614727, 3/3)
- FBN1: Isolated ectopia lentis (ORPHA:1885, frequent); Marfan syndrome (OMIM:154700, 31/53)
- SNRPB: cerebrocostomandibular syndrome (OMIM:117650)
- KCNJ2: Andersen-Tawil syndrome (OMIM:170390)
- BMP2: 20p12.3 microdeletion syndrome (ORPHA:261295, frequent)
- PIGB: acrofrontofacionasal dysostosis 1 (OMIM:201180)
- GPC6: autosomal recessive omodysplasia (OMIM:258315)
- MYH3: Freeman-Sheldon syndrome (OMIM:193700)
- RPL17: Diamond-Blackfan anemia 22 (OMIM:621262, 6/10)
- RREB1: 22q11.2 deletion syndrome (ORPHA:567, frequent)
- HBA2: Alpha-thalassemia-intellectual disability syndrome linked to chromosome 16 (ORPHA:98791, frequent)
- PRMT7: short stature-brachydactyly-obesity-global developmental delay syndrome (OMIM:617157, 3/6)
- LTBP4: cutis laxa with severe pulmonary, gastrointestinal and urinary anomalies (OMIM:613177, 1/4)
- SF3B2 (splicing factor 3b subunit 2): craniofacial microsomia 1 (OMIM:164210)
- POR: Antley-Bixler syndrome with genital anomalies and disordered steroidogenesis (OMIM:201750); Antley-Bixler syndrome without genital anomalies or disordered steroidogenesis (OMIM:207410)
- CNOT3: intellectual developmental disorder with speech delay, autism, and dysmorphic facies (OMIM:618672, 4/16)
- RAB3GAP2: Cataract-intellectual disability-hypogonadism syndrome (ORPHA:1387, very frequent)
- RBM8A: thrombocytopenia-absent radius syndrome (OMIM:274000, occasional)
- NECTIN1: cleft lip/palate-ectodermal dysplasia syndrome (OMIM:225060)
- SLC26A2: achondrogenesis type IB (OMIM:600972); atelosteogenesis type II (OMIM:256050)
- CRELD1 (CRELD disulfide isomerase 1): Jeffries-Lakhani neurodevelopmental syndrome (OMIM:620771, 1/18)
- FGFR1: osteoglophonic dysplasia (OMIM:166250, 5/5); Jackson-Weiss syndrome (OMIM:123150)
- FGFR3: Muenke syndrome (ORPHA:53271, frequent); Crouzon syndrome-acanthosis nigricans syndrome (ORPHA:93262, frequent); hypochondroplasia (OMIM:146000); 2 more
- PAX3: craniofacial-deafness-hand syndrome (OMIM:122880)
- JMJD1C: 22q11.2 deletion syndrome (ORPHA:567, frequent)
- KDM6B: neurodevelopmental disorder with coarse facies and mild distal skeletal abnormalities (OMIM:618505, 1/1)
- COL1A1 (collagen type I alpha 1 chain): Ehlers-Danlos syndrome, arthrochalasia type (OMIM:130060)
- ASPH (aspartate beta-hydroxylase): facial dysmorphism-lens dislocation-anterior segment abnormalities-spontaneous filtering blebs syndrome (OMIM:601552, 7/7)
- NSDHL: CK syndrome (ORPHA:251383, very frequent); CK syndrome (OMIM:300831)
- ERF: craniosynostosis 4 (OMIM:600775, 5/28)
- EHMT1: Kleefstra syndrome 1 (OMIM:610253, frequent)
- PIGT: Intellectual disability-seizures-hypophosphatasia-ophthalmic-skeletal anomalies syndrome (ORPHA:369837, occasional)
- PQBP1: Hamel cerebro-palato-cardiac syndrome (ORPHA:93946, very frequent); Renpenning syndrome (OMIM:309500)
- LMNA: Hutchinson-Gilford progeria syndrome (OMIM:176670)
- SMAD3: aneurysm-osteoarthritis syndrome (OMIM:613795, 17/49); Loeys-Dietz syndrome (ORPHA:60030, frequent); Aneurysm-osteoarthritis syndrome (ORPHA:284984, frequent)
- TBX1: 22q11.2 deletion syndrome (ORPHA:567, frequent)
- TFAP2A: branchiooculofacial syndrome (OMIM:113620)
- DLG3: intellectual developmental disorder, X-linked 90 (OMIM:300850, 3/8)
- GJA5: chromosome 1q21.1 deletion syndrome (OMIM:612474, 1/21)
- MECP2: intellectual developmental disorder, X-linked, syndromic, Lubs type (OMIM:300260, 5/5)
- SLC35D1: Schneckenbecken dysplasia (ORPHA:3144, very frequent); schneckenbecken dysplasia (OMIM:269250)
- COL11A2: otospondylomegaepiphyseal dysplasia, autosomal dominant (OMIM:184840, 27/28); fibrochondrogenesis 2 (OMIM:614524, 2/2); otospondylomegaepiphyseal dysplasia, autosomal recessive (OMIM:215150); 1 more
- UBE2A: intellectual developmental disorder, X-linked, syndromic, Nascimento type (OMIM:300860, 2/3)
- RLIM: intellectual disability, X-linked 61 (OMIM:300978)
- RHOA: ectodermal dysplasia with facial dysmorphism and acral, ocular, and brain anomalies (OMIM:618727, 4/7)
- SEC24C: 22q11.2 deletion syndrome (ORPHA:567, frequent)
- AGL: glycogen storage disease III (OMIM:232400)
- NDP: Norrie disease (ORPHA:649, occasional)
- RSPRY1: progressive spondyloepimetaphyseal dysplasia-short stature-short fourth metatarsals-intellectual disability syndrome (OMIM:616723); Progressive spondyloepimetaphyseal dysplasia-short stature-short fourth metatarsals-intellectual disability syndrome (ORPHA:457395, very frequent)
- WNT5A: autosomal dominant Robinow syndrome 1 (OMIM:180700, 2/6)
- ATP6V1E1: Autosomal recessive cutis laxa type 2, classic type (ORPHA:357074, very frequent); autosomal recessive cutis laxa type 2C (OMIM:617402, 1/2)
- POLR3A: Wiedemann-Rautenstrauch syndrome (OMIM:264090); Wiedemann-Rautenstrauch syndrome (ORPHA:3455, very frequent)
- NF1: neurofibromatosis-Noonan syndrome (OMIM:601321, 5/22); 17q11.2 microduplication syndrome (ORPHA:139474, occasional)
- EFTUD2: mandibulofacial dysostosis-microcephaly syndrome (OMIM:610536); Mandibulofacial dysostosis-microcephaly syndrome (ORPHA:79113, very frequent)
- FAM20C: lethal osteosclerotic bone dysplasia (OMIM:259775)
- POGZ: White-Sutton syndrome (ORPHA:468678, very rare); intellectual disability-microcephaly-strabismus-behavioral abnormalities syndrome (OMIM:616364, 1/5)
- TBX4: 17q23.1q23.2 microdeletion syndrome (ORPHA:261279, occasional)
- RNU4ATAC: Microcephalic osteodysplastic primordial dwarfism types I and III (ORPHA:2636, frequent)
- SLC6A8: creatine transporter deficiency (OMIM:300352); X-linked creatine transporter deficiency (ORPHA:52503, frequent)
- GP1BB: 22q11.2 deletion syndrome (ORPHA:567, frequent)
- CDH11: Elsahy-Waters syndrome (OMIM:211380, 2/3)
- DVL1: autosomal dominant Robinow syndrome 1 (OMIM:180700, 2/6)
- ZFX (zinc finger protein X-linked): intellectual developmental disorder, X-linked, syndromic 37 (OMIM:301118, 1/18)
- RAB23 (RAB23, member RAS oncogene family): RAB23-related Carpenter syndrome (OMIM:201000)
- CHD7: CHARGE syndrome (OMIM:214800)
- ZBTB20: Primrose syndrome (OMIM:259050)
- CDK10 (cyclin dependent kinase 10): Al Kaissi syndrome (OMIM:617694, 1/9)
- HIRA: 22q11.2 deletion syndrome (ORPHA:567, frequent)
- COL11A1: Marshall syndrome (OMIM:154780); fibrochondrogenesis 1 (OMIM:228520); Stickler syndrome type 2 (OMIM:604841); 1 more
- ARID1B: 6q25.2q25.3 microdeletion syndrome (ORPHA:251056, frequent)
- HDAC4: 2q37 microdeletion syndrome (OMIM:600430, 5/6)
- TGFBR2: Loeys-Dietz syndrome 2 (OMIM:610168, 9/14); Loeys-Dietz syndrome (ORPHA:60030, frequent)
- FLVCR1: neurodevelopmental disorder with microcephaly, absent speech, and hypotonia (OMIM:621060, 1/1)
- UFD1: 22q11.2 deletion syndrome (ORPHA:567, frequent)
- ARVCF: 22q11.2 deletion syndrome (ORPHA:567, frequent)
- PDZD8: intellectual developmental disorder with autism and dysmorphic facies (OMIM:620021, 3/4)
- COL9A2: Autosomal recessive Stickler syndrome (ORPHA:250984, frequent)
- NPR3: Boudin-Mortier syndrome (OMIM:619543, 1/4)
- POU1F1: pituitary hormone deficiency, combined, 1 (OMIM:613038)
- LIFR: Stüve-Wiedemann syndrome 1 (OMIM:601559)
- HNRNPH1: neurodevelopmental disorder with craniofacial dysmorphism and skeletal defects (OMIM:620083, 1/1)
- EBP: X-linked chondrodysplasia punctata 2 (OMIM:302960)
- TCOF1: Treacher Collins syndrome 1 (OMIM:154500, 74/75); Treacher-Collins syndrome (ORPHA:861, very frequent)
- SETBP1 (SET binding protein 1): Schinzel-Giedion midface retraction syndrome (OMIM:269150)
- POLR1C: Treacher Collins syndrome 3 (OMIM:248390, 3/3); Treacher-Collins syndrome (ORPHA:861, very frequent)
- TP63: Limb-mammary syndrome (ORPHA:69085, very rare); ectrodactyly, ectodermal dysplasia, and cleft lip-palate syndrome 3 (OMIM:604292)
- COL5A1: Multifocal Fibromuscular Dysplasia (OMIM:619329, 1/6)
- GRIA3: X-linked intellectual disability due to GRIA3 mutations (ORPHA:364028, occasional)
- CANT1: Desbuquois dysplasia 1 (OMIM:251450, 7/7)
- SOST: sclerosteosis 1 (OMIM:269500)
- MAN2B1: alpha-mannosidosis (OMIM:248500)
- MBD5 (methyl-CpG binding domain protein 5): 2q23.1 microdeletion syndrome (ORPHA:228402, frequent)
- SMAD4: Myhre syndrome (OMIM:139210)
- ASXL3 (ASXL transcriptional regulator 3): Bainbridge-Ropers syndrome (OMIM:615485, 1/12)
- NOTCH3: lateral meningocele syndrome (OMIM:130720, 6/6); Lateral meningocele syndrome (ORPHA:2789, very frequent)
- NEK1 (NIMA related kinase 1): orofaciodigital syndrome II (OMIM:252100, frequent)
- FOXP1: intellectual disability-severe speech delay-mild dysmorphism syndrome (OMIM:613670, 1/1)
- SEC23A (SEC23 homolog A, COPII component): craniolenticulosutural dysplasia (OMIM:607812)
- BGN: Meester-Loeys syndrome (OMIM:300989, 7/8)
- ADAMTSL4: Isolated ectopia lentis (ORPHA:1885, frequent)
- AIFM1 (apoptosis inducing factor mitochondria associated 1): spondyloepimetaphyseal dysplasia, Bieganski type (OMIM:300232)
- ACAN: spondyloepimetaphyseal dysplasia, aggrecan type (OMIM:612813, 3/3)
- COL9A3: Autosomal recessive Stickler syndrome (ORPHA:250984, frequent)
- KIF22: spondyloepimetaphyseal dysplasia with multiple dislocations (OMIM:603546)
- FGFR2: Pfeiffer syndrome type 2 (ORPHA:93259, very frequent); Saethre-Chotzen syndrome (OMIM:101400); Beare-Stevenson cutis gyrata syndrome (OMIM:123790); 5 more
- SATB2: chromosome 2q32-q33 deletion syndrome (OMIM:612313)
- GORAB: geroderma osteodysplasticum (OMIM:231070); Geroderma osteodysplastica (ORPHA:2078, occasional)
- PTH1R: chondrodysplasia Blomstrand type (OMIM:215045); Blomstrand lethal chondrodysplasia (ORPHA:50945, very frequent)
- LRPPRC: congenital lactic acidosis, Saguenay-Lac-Saint-Jean type (OMIM:220111)
- TFE3: intellectual developmental disorder, X-linked, syndromic, with pigmentary mosaicism and coarse facies (OMIM:301066, 1/2)
- FLNA: terminal osseous dysplasia-pigmentary defects syndrome (OMIM:300244); Otopalatodigital syndrome type 2 (ORPHA:90652, very frequent); otopalatodigital syndrome type 2 (OMIM:304120); 1 more
- RPS26 (ribosomal protein S26): Diamond-Blackfan anemia 10 (OMIM:613309, 2/4)
- ELN: Williams-Beuren syndrome (OMIM:194050, occasional)
- TGFB3: Loeys-Dietz syndrome (ORPHA:60030, frequent)
- MAPK1 (mitogen-activated protein kinase 1): Distal 22q11.2 microdeletion syndrome (ORPHA:261330, occasional)
- CCBE1 (collagen and calcium binding EGF domains 1): Hennekam lymphangiectasia-lymphedema syndrome 1 (OMIM:235510)
- RAB3GAP1 (RAB3 GTPase activating protein catalytic subunit 1): Cataract-intellectual disability-hypogonadism syndrome (ORPHA:1387, very frequent)
- BUB1B (BUB1 mitotic checkpoint serine/threonine kinase B): mosaic variegated aneuploidy syndrome 1 (OMIM:257300)
- LRP2: Donnai-Barrow syndrome (OMIM:222448)
- PIK3R1 (phosphoinositide-3-kinase regulatory subunit 1): SHORT syndrome (ORPHA:3163, occasional)
- NONO: intellectual developmental disorder, X-linked, syndromic 34 (OMIM:300967, 3/3); Macrocephaly-intellectual disability-left ventricular non compaction syndrome (ORPHA:466791, frequent)
- CHD6: Hallermann-Streiff syndrome (ORPHA:2108, frequent)
- DHODH: postaxial acrofacial dysostosis (OMIM:263750); Postaxial acrofacial dysostosis (ORPHA:246, very frequent)
- DCHS1: van Maldergem syndrome 1 (OMIM:601390)
- SCARF2: Van den Ende-Gupta syndrome (ORPHA:2460, very frequent); van den Ende-Gupta syndrome (OMIM:600920)
- TRIM33: Dislocation of the hip-dysmorphism syndrome (ORPHA:2412, frequent)
- TONSL (tonsoku like, DNA repair protein): spondyloepimetaphyseal dysplasia, sponastrime type (OMIM:271510)
- PEX7: rhizomelic chondrodysplasia punctata type 1 (OMIM:215100)
- KIF7: Macrocephaly with Multiple Epiphyseal Dysplasia and Distinctive Facies (OMIM:607131, 5/5)
- PSMC3: deafness, cataract, impaired intellectual development, and polyneuropathy (OMIM:619354, 3/3)
- PCGF2: turnpenny-fry syndrome (OMIM:618371, 10/13)
- FAT4: van Maldergem syndrome 2 (OMIM:615546)
- NOTCH2: acroosteolysis dominant type (OMIM:102500, 9/9)
- LOXL3 (lysyl oxidase like 3): Autosomal recessive Stickler syndrome (ORPHA:250984, frequent)
- TGFB2: Loeys-Dietz syndrome (ORPHA:60030, frequent)
- COL2A1: spondyloperipheral dysplasia (OMIM:271700); Stickler syndrome type 1 (OMIM:108300); Kniest dysplasia (OMIM:156550, 1/1); 3 more
- NTRK1 (neurotrophic receptor tyrosine kinase 1): Hereditary sensory and autonomic neuropathy type 5 (ORPHA:64752, frequent)
- FLNB: atelosteogenesis type III (OMIM:108721); atelosteogenesis type I (OMIM:108720); Larsen syndrome (OMIM:150250); 1 more
- SETD2: autosomal dominant intellectual developmental disorder 70 (OMIM:620157, 1/3); Luscan-Lumish syndrome (OMIM:616831)
- HSPG2: Silverman-Handmaker type dyssegmental dysplasia (OMIM:224410); Schwartz-Jampel syndrome type 1 (OMIM:255800)
- RNU12: craniosynostosis-anal anomalies-porokeratosis syndrome (OMIM:603116); Craniosynostosis-anal anomalies-porokeratosis syndrome (ORPHA:85199, frequent)
- RAI1: Smith-Magenis syndrome (OMIM:182290, 24/26)
- CUL7: 3M syndrome 1 (OMIM:273750)
- COMT: 22q11.2 deletion syndrome (ORPHA:567, frequent)
- TFAP2B: Char syndrome (ORPHA:46627, very frequent)
- SLC2A10: Arterial tortuosity syndrome (ORPHA:3342, occasional); arterial tortuosity syndrome (OMIM:208050, 9/14)
- TGFBR1: Loeys-Dietz syndrome (ORPHA:60030, frequent); Loeys-Dietz syndrome 1 (OMIM:609192, 23/38)
- APC: Cenani-Lenz syndrome (ORPHA:3258, occasional)
- PEX12: peroxisome biogenesis disorder type 3B (OMIM:266510)
- PIGU: glycosylphosphatidylinositol biosynthesis defect 21 (OMIM:618590, 5/5)
- BBS7: Bardet-Biedl syndrome 7 (OMIM:615984, 2/2)
- CRKL: Distal 22q11.2 microdeletion syndrome (ORPHA:261330, occasional)
- PDE4D: acrodysostosis 2 with or without hormone resistance (OMIM:614613); PDE4D haploinsufficiency syndrome (ORPHA:439822, very frequent)
- ROR2: autosomal recessive Robinow syndrome (OMIM:268310)
- PLOD3: bone fragility with contractures, arterial rupture, and deafness (OMIM:612394, 1/1)
- B3GALT6: spondyloepimetaphyseal dysplasia with joint laxity, type 1, with or without fractures (OMIM:271640)
- ACSL4: Alport syndrome-intellectual disability-midface hypoplasia-elliptocytosis syndrome (ORPHA:86818, very frequent)
- FOXC1: Axenfeld-Rieger syndrome type 3 (OMIM:602482, 4/9)
- FZD2: Autosomal dominant omodysplasia (ORPHA:93328, frequent)
- MLXIPL: Williams-Beuren syndrome (OMIM:194050, occasional)
- TMEM237: Joubert syndrome 14 (OMIM:614424)
- PYCR1: autosomal recessive cutis laxa type 2B (OMIM:612940); Geroderma osteodysplastica (ORPHA:2078, occasional)

Genes in whose patients this phenotype was looked for and not seen (2):
- SETD2 : Rabin-Pappas syndrome (OMIM:620155, 0/12)
- TGFB2 : Loeys-Dietz syndrome 4 (OMIM:614816, 0/13)
